TETRADECYLTHIOACETIC ACID
Homo sapiens, Probes & Drugs

Targets (10):
- BLM (BLM RecQ like helicase): biochemical pActivity 7.05
- CHRM1 (cholinergic receptor muscarinic 1): biochemical pActivity 6.9
- CYP2C9 (cytochrome P450 family 2 subfamily C member 9): biochemical pActivity 4.4
- FTL (ferritin light chain): biochemical pActivity 4.7
- GMNN (geminin DNA replication inhibitor): biochemical pActivity 4.8
- HSD17B10 (hydroxysteroid 17-beta dehydrogenase 10): biochemical pActivity 4.9
- MAPT (microtubule associated protein tau): biochemical pActivity 4.62
- POLB (DNA polymerase beta): biochemical pActivity 4.5
- THRB (thyroid hormone receptor beta): biochemical pActivity 4.1
- TP53 (tumor protein p53): biochemical pActivity 4.7
